Organism: Homo sapiens
Source: Probes & Drugs

Targets (4):
- ERAP2 (endoplasmic reticulum aminopeptidase 2): inhibitor; biochemical pActivity 6.21
- ERAP1 (endoplasmic reticulum aminopeptidase 1): inhibitor
- ANPEP (alanyl aminopeptidase, membrane): biochemical pActivity 7.19
- LAP3 (leucine aminopeptidase 3): biochemical pActivity 4.71

Compound: compound 3v [PMID: 27390066]
